Relations of Homo sapiens RTCA in curated interaction databases, through Pathway Commons

RTCA interacts with A2ML1 (BioGRID) [PMID 33961781]; ALOX12B (BioGRID) [PMID 33961781]; ALPI (BioGRID) [PMID 33961781]; AMOT (BioGRID) [PMID 33961781]; ARF6 (IntAct) [PMID 17353931]; ATG16L1 (BioGRID) [PMID 30196744]; BCKDK (IntAct/BioGRID) [PMID 17353931]; BRD4 (BioGRID) [PMID 32416067]; C1QTNF9B (BioGRID) [PMID 33961781]; CA6 (BioGRID) [PMID 33961781]; CAND1 (IntAct/BioGRID) [PMID 21145461]; CDC5L (IntAct) [PMID 17353931]; CFTR (IntAct) [PMID 36012204]; CNTN2 (BioGRID) [PMID 33961781]; COPB2 (IntAct) [PMID 17353931]; CRNN (BioGRID) [PMID 33961781]; CSTA (BioGRID) [PMID 33961781]; DDRGK1 (BioGRID) [PMID 32807901]; DDX21 (IntAct/BioGRID) [PMID 17353931]; EEF1AKMT3 (BioGRID) [PMID 33961781]; ELSPBP1 (BioGRID) [PMID 33961781]; FBL (IntAct/BioGRID) [PMID 17353931]; FOXL2 (IntAct/BioGRID) [PMID 25609649]; FOXQ1 (IntAct/BioGRID) [PMID 25609649]; FOXS1 (IntAct/BioGRID) [PMID 25609649].
RTCA interacts with FZR1 (BioGRID) [PMID 33306668]; GM2A (BioGRID) [PMID 33961781]; GORASP1 (IntAct/BioGRID) [PMID 28514442, 33961781]; HLA-B (IntAct) [PMID 17353931]; HNF4A (BIND) [PMID 14988562]; HNRNPCL2 (BioGRID) [PMID 33961781]; HNRNPH1 (BioGRID) [PMID 26344197]; HNRNPUL1 (IntAct) [PMID 17353931]; HOXC5 (BioGRID) [PMID 33961781]; HSCB (IntAct/BioGRID) [PMID 28380382]; HSPA1A (BioGRID) [PMID 32687490]; HSPA1B (BioGRID) [PMID 32687490]; HSPA7 (BioGRID) [PMID 32687490]; IDS (BioGRID) [PMID 33961781]; JUN (IntAct) [PMID 25609649]; KPRP (BioGRID) [PMID 33961781]; LAMP3 (BioGRID) [PMID 33961781]; LMNB1 (IntAct) [PMID 17353931]; LPAR4 (IntAct/BioGRID) [PMID 28514442]; MAFB (BioGRID) [PMID 31822558]; MALAT1 (BioGRID) [PMID 28973437]; MEIS1 (BIND) [PMID 12520008]; MIR1-1 (BioGRID) [PMID 28431233]; MIR106B (BioGRID) [PMID 28431233]; MIR10B (BioGRID) [PMID 28431233].
RTCA interacts with MIR122 (BioGRID) [PMID 28431233]; MIR128-1 (BioGRID) [PMID 28431233]; MIR128-2 (BioGRID) [PMID 28431233]; MIR138-2 (BioGRID) [PMID 28431233]; MIR141 (BioGRID) [PMID 28431233]; MIR143 (BioGRID) [PMID 28431233]; MIR145 (BioGRID) [PMID 28431233]; MIR155 (BioGRID) [PMID 28431233]; MIR15A (BioGRID) [PMID 28431233]; MIR15B (BioGRID) [PMID 28431233]; MIR16-1 (BioGRID) [PMID 28431233]; MIR16-2 (BioGRID) [PMID 28431233]; MIR17 (BioGRID) [PMID 28431233]; MIR18A (BioGRID) [PMID 28431233]; MIR199A1 (BioGRID) [PMID 28431233]; MIR199A2 (BioGRID) [PMID 28431233]; MIR19B2 (BioGRID) [PMID 28431233]; MIR200A (BioGRID) [PMID 28431233]; MIR205 (BioGRID) [PMID 28431233]; MIR20B (BioGRID) [PMID 28431233]; MIR21 (BioGRID) [PMID 28431233]; MIR214 (BioGRID) [PMID 28431233]; MIR222 (BioGRID) [PMID 28431233]; MIR25 (BioGRID) [PMID 28431233]; MIR29B2 (BioGRID) [PMID 28431233].
RTCA interacts with MIR29C (BioGRID) [PMID 28431233]; MIR31 (BioGRID) [PMID 28431233]; MIR34B (BioGRID) [PMID 28431233]; MIR34C (BioGRID) [PMID 28431233]; MIR363 (BioGRID) [PMID 28431233]; MIR429 (BioGRID) [PMID 28431233]; MIR451A (BioGRID) [PMID 28431233]; MIR7-2 (BioGRID) [PMID 28431233]; MIR9-1 (BioGRID) [PMID 28431233]; MIR9-2 (BioGRID) [PMID 28431233]; MIR92A2 (BioGRID) [PMID 28431233]; MIRLET7A3 (BioGRID) [PMID 28431233]; MIRLET7B (BioGRID) [PMID 28431233]; MIRLET7C (BioGRID) [PMID 28431233]; MIRLET7F1 (BioGRID) [PMID 28431233]; MIRLET7F2 (BioGRID) [PMID 28431233]; MIRLET7G (BioGRID) [PMID 28431233]; MIRLET7I (BioGRID) [PMID 28431233]; MRM3 (IntAct) [PMID 17353931]; MYC (BioGRID) [PMID 29467282, 35013218]; MYCN (BioGRID) [PMID 35013218]; NCCRP1 (BioGRID) [PMID 33961781]; NDUFA4 (BioGRID) [PMID 33961781]; NEIL3 (BioGRID) [PMID 35031058]; OSTM1 (BioGRID) [PMID 33961781].
RTCA interacts with OTX2 (IntAct/BioGRID) [PMID 32296183]; PAEP (BioGRID) [PMID 33961781]; PHB1 (BioGRID) [PMID 27025967]; PLEKHA4 (BioGRID) [PMID 31091453]; POF1B (BioGRID) [PMID 33961781]; PRKD1 (IntAct/BioGRID) [PMID 31980649]; PRKN (BioGRID) [PMID 35256949]; PSG11 (BioGRID) [PMID 33961781]; QKI (BioGRID) [PMID 33961781]; RIOK1 (BioGRID) [PMID 21081503]; RPL18A (IntAct/BioGRID) [PMID 17353931]; RPL21 (BioGRID) [PMID 17353931]; RPL23A (IntAct/BioGRID) [PMID 17353931]; RPL26 (IntAct) [PMID 17353931]; RPL28 (IntAct) [PMID 17353931]; RPL29 (IntAct) [PMID 17353931]; RPL32 (IntAct) [PMID 17353931]; RPL35A (IntAct) [PMID 17353931]; RPL36 (IntAct) [PMID 17353931]; RPS10 (BioGRID) [PMID 33961781]; RPS11 (IntAct) [PMID 17353931]; RSAD1 (BioGRID) [PMID 33961781]; S100A7A (BioGRID) [PMID 33961781]; SERPINB3 (BioGRID) [PMID 33961781]; SERPINB4 (BioGRID) [PMID 33961781].
RTCA interacts with SF3B6 (IntAct) [PMID 17353931]; SLAMF1 (IntAct/BioGRID) [PMID 28514442]; SNAI1 (BioGRID) [PMID 29331416]; SNRNP70 (BioGRID) [PMID 29802200]; TAF1 (BIND) [PMID 12808131]; TAGLN (IntAct) [PMID 32774160]; TGM1 (BioGRID) [PMID 33961781]; TRIM28 (BioGRID) [PMID 29955894]; TRIM50 (BioGRID) [PMID 28431233]; TRIM67 (BioGRID) [PMID 36215168]; UBE2O (BioGRID) [PMID 36273042]; USP45 (IntAct/BioGRID) [PMID 19615732]; ZC3HAV1 (BioGRID) [PMID 22939629]; ZDHHC5 (IntAct) [PMID 31402609]; ZNF695 (BioGRID) [PMID 33961781]; ZRANB1 (BioGRID) [PMID 35944360].